# multiple spine synapse organization, single dendrite

Organism: Rattus norvegicus
Source: Gene Ontology annotations
Aspect: biological process
Evidence codes: ISO sequence orthology

A process that is carried out at the cellular level which results in the assembly, arrangement of constituent parts, or disassembly of a synapse between a multiple synapse bouton and a single dendrite.

Genes annotated directly (1):
- Cx3cr1 (C-X3-C motif chemokine receptor 1): involved in, ISO

Identifier: GO:0150090
Parent terms: is a multiple spine synapse organization
